PD227274
Homo sapiens, Probes & Drugs

Targets (4):
- GAA (alpha glucosidase): biochemical pActivity 4.4
- ALDH1A1 (aldehyde dehydrogenase 1 family member A1): biochemical pActivity 4.45
- HPGD (15-hydroxyprostaglandin dehydrogenase): biochemical pActivity 4.5
- KDM4E (lysine demethylase 4E): biochemical pActivity 4.5
